# CCL13

Organism: Homo sapiens
Source: Harmonizome dataset Pathway Commons Protein-Protein Interactions
Set type: interacting protein
Association: protein-protein associations from low-throughput or high-throughput protein-protein interaction data
Measurement: association by data aggregation

chemokine (C-C motif) ligand 13. This antimicrobial gene is one of several Cys-Cys (CC) cytokine genes clustered on the q-arm of chromosome 17. Cytokines are a family of secreted proteins involved in immunoregulatory and inflammatory processes. The CC cytokines are proteins characterized by two adjacent cysteines. The cytokine encoded by this gene displays chemotactic activity for monocytes, lymphocytes, basophils and eosinophils, but not neutrophils. This chemokine plays a role in accumulation of leukocytes during inflammation. It may also be involved in the recruitment of monocytes into the arterial wall during artherosclerosis. [provided by RefSeq, Sep 2014] (NCBI Entrez Gene Database, 6357)

Genes (9):
APP, MMP3, HNRNPH3, CXCR3, CCR5, CCR2, MMP1, GRK6, CCR3

Link: http://www.ncbi.nlm.nih.gov/gene/6357
